Phenotype: Osteopenia
Species: Homo sapiens
Database: Human Phenotype Ontology gene annotations
Description: Osteopenia is a term to define bone density that is not normal but also not as low as osteoporosis. By definition from the World Health Organization osteopenia is defined by bone densitometry as a T score -1 to -2.5.
Identifier: HP:0000938
Synonyms: Generalised osteopenia; Generalized osteopenia; Osteopaenia
Parent terms: is a Reduced bone mineral density

Genes with this phenotype in their diseases (343):
- PPIB: osteogenesis imperfecta type 9 (OMIM:259440, 3/4)
- SLC17A5: free sialic acid storage disease, infantile form (OMIM:269920)
- MST1: Primary sclerosing cholangitis (ORPHA:171, occasional)
- GNRH1: Normosmic congenital hypogonadotropic hypogonadism (ORPHA:432, frequent)
- AVP: neurohypophyseal diabetes insipidus (OMIM:125700)
- BMP15: 46,XX gonadal dysgenesis (ORPHA:243, frequent)
- LACC1 (laccase domain multifunctional purine nucleosidase 1): Systemic-onset juvenile idiopathic arthritis (ORPHA:85414, occasional)
- GCM2 (GCM transcription factor 2): hyperparathyroidism 4 (OMIM:617343, 3/19); Familial isolated hyperparathyroidism (ORPHA:99879, very frequent)
- DNAJC30: Williams syndrome (ORPHA:904, occasional)
- CDH23: Prolactinoma (ORPHA:2965, frequent); TSH-secreting pituitary adenoma (ORPHA:91347, frequent)
- SMPD1: Chronic neurovisceral acid sphingomyelinase deficiency (ORPHA:618891, occasional); Chronic visceral acid sphingomyelinase deficiency (ORPHA:77293, frequent)
- TAPT1 (transmembrane anterior posterior transformation 1): complex lethal osteochondrodysplasia (OMIM:616897)
- RIGI: Singleton-Merten syndrome 2 (OMIM:616298, 1/8)
- RNF113A (ring finger protein 113A): Trichothiodystrophy (ORPHA:33364, occasional)
- RFC2: Williams syndrome (ORPHA:904, occasional)
- GNRHR: Normosmic congenital hypogonadotropic hypogonadism (ORPHA:432, frequent)
- MGAT2: MGAT2-congenital disorder of glycosylation (OMIM:212066); MGAT2-CDG (ORPHA:79329, occasional)
- ZMPSTE24: Restrictive dermopathy (ORPHA:1662, very frequent)
- CEACAM3: Cystic fibrosis (ORPHA:586, occasional)
- GPAA1: Neurodevelopmental delay-seizures-ophthalmic anomalies-osteopenia-cerebellar atrophy syndrome (ORPHA:529665, frequent); glycosylphosphatidylinositol biosynthesis defect 15 (OMIM:617810, 8/8)
- AGK: Sengers syndrome (OMIM:212350, 1/2)
- DNAJC21: Shwachman-Diamond syndrome (ORPHA:811, occasional)
- LRRC8C: telangiectasia, impaired intellectual development, microcephaly, metaphyseal dysplasia, eye abnormalities, and short stature (OMIM:621056, 1/2)
- FIGLA: 46,XX gonadal dysgenesis (ORPHA:243, frequent)
- NAF1: pulmonary fibrosis and/or bone marrow failure syndrome, telomere-related, 7 (OMIM:620365, 1/5)
- MRPS22: 46,XX gonadal dysgenesis (ORPHA:243, frequent)
- SNORD116-1: Prader-Willi syndrome (OMIM:176270, occasional)
- FARSB: Rajab interstitial lung disease with brain calcifications 1 (OMIM:613658, 1/1)
- GTF2H5: Trichothiodystrophy (ORPHA:33364, occasional)
- DUSP6: hypogonadotropic hypogonadism 19 with or without anosmia (OMIM:615269, 2/5); Normosmic congenital hypogonadotropic hypogonadism (ORPHA:432, frequent)
- NPAP1 (nuclear pore associated protein 1): Prader-Willi syndrome (OMIM:176270, occasional)
- RASA2: Noonan syndrome (ORPHA:648, occasional)
- PWAR1: Prader-Willi syndrome (OMIM:176270, occasional)
- SOS2: Noonan syndrome (ORPHA:648, occasional)
- ATP8B1: progressive familial intrahepatic cholestasis type 1 (OMIM:211600, 2/33)
- SLC10A1: hypercholanemia, familial, 2 (OMIM:619256, 3/8)
- SEC23A: craniolenticulosutural dysplasia (OMIM:607812, occasional)
- UROD: Hepatoerythropoietic porphyria (ORPHA:95159, occasional)
- SGMS2 (sphingomyelin synthase 2): calvarial doughnut lesions-bone fragility syndrome (OMIM:126550)
- LRP5: exudative vitreoretinopathy 4 (OMIM:601813); osteoporosis-pseudoglioma syndrome (OMIM:259770, 1/5); Osteoporosis-pseudoglioma syndrome (ORPHA:2788, frequent)
- TARS1: Trichothiodystrophy (ORPHA:33364, occasional)
- COL5A2: Classical Ehlers-Danlos syndrome (ORPHA:287, frequent)
- SPIDR: 46,XX gonadal dysgenesis (ORPHA:243, frequent)
- ERCC3: Trichothiodystrophy (ORPHA:33364, occasional)
- TNFRSF11B: juvenile Paget disease (OMIM:239000, 1/1)
- HNRNPH1: neurodevelopmental disorder with craniofacial dysmorphism and skeletal defects (OMIM:620083, 1/1)
- RBSN: congenital myelofibrosis with anemia, neutropenia, developmental delay, and ocular abnormalities (OMIM:620939, 2/3); Kariminejad neurodevelopmental syndrome (OMIM:620937, 1/1)
- SLC9A3 (solute carrier family 9 member A3): Cystic fibrosis (ORPHA:586, occasional)
- IKZF2: immunodysregulation with variable immunodeficiency and autoimmunity (OMIM:621233, 1/1)
- COPB2: osteoporosis, childhood- or juvenile-onset, with developmental delay (OMIM:619884, 5/5)
- BNC1: 46,XX gonadal dysgenesis (ORPHA:243, frequent)
- CARS1: Trichothiodystrophy (ORPHA:33364, occasional)
- IL1RN: sterile multifocal osteomyelitis with periostitis and pustulosis (OMIM:612852, 1/1)
- GSTM3: Cystic fibrosis (ORPHA:586, occasional)
- MKRN3-AS1: Prader-Willi syndrome (OMIM:176270, occasional)
- DCAF17: Woodhouse-Sakati syndrome (ORPHA:3464, very frequent)
- AFF3: KINSSHIP syndrome (OMIM:619297, 6/17)
- MKRN3: Prader-Willi syndrome (OMIM:176270, occasional)
- UROS: congenital erythropoietic porphyria (OMIM:263700); Congenital erythropoietic porphyria (ORPHA:79277, occasional)
- KCNN4: Cystic fibrosis (ORPHA:586, occasional)
- RPL11: Diamond-Blackfan anemia 7 (OMIM:612562)
- ADCY10: Idiopathic hypercalciuria (ORPHA:2197, frequent)
- CCND1: Multiple myeloma (ORPHA:29073, very frequent)
- SNHG14: Prader-Willi syndrome (OMIM:176270, occasional)
- SEC24D (SEC24 homolog D, COPII component): Cole-Carpenter syndrome 2 (OMIM:616294, 7/7)
- IFIH1: Singleton-Merten syndrome 1 (OMIM:182250, 10/11)
- PYGL: Glycogen storage disease due to liver glycogen phosphorylase deficiency (ORPHA:369, frequent)
- MAFB (MAF bZIP transcription factor B): multicentric carpo-tarsal osteolysis with or without nephropathy (OMIM:166300)
- CRIPT (CXXC repeat containing interactor of PDZ3 domain): Rothmund-Thomson syndrome type 3 (OMIM:615789, 2/2)
- SLC35A2: SLC35A2-CDG (ORPHA:356961, very rare)
- GORAB: geroderma osteodysplasticum (OMIM:231070, 4/4)
- FAT4: Cerebrofacioarticular syndrome (ORPHA:314679, frequent); van Maldergem syndrome 2 (OMIM:615546)
- PSMC3IP: 46,XX gonadal dysgenesis (ORPHA:243, frequent)
- TBL2: Williams syndrome (ORPHA:904, occasional)
- CYP19A1: Aromatase deficiency (ORPHA:91, very frequent)
- NHERF1 (NHERF family PDZ scaffold protein 1): hypophosphatemic nephrolithiasis/osteoporosis 2 (OMIM:612287)
- ANTXR2: Infantile systemic hyalinosis (ORPHA:2176, very frequent); hyaline fibromatosis syndrome (OMIM:228600, 4/4)
- AARS1: Trichothiodystrophy (ORPHA:33364, occasional)
- GTF2I: Williams syndrome (ORPHA:904, occasional)
- PROK2: Normosmic congenital hypogonadotropic hypogonadism (ORPHA:432, frequent)
- RFC4: Morimoto-Ryu-Malicdan neuromuscular syndrome (OMIM:621010, 1/1)
- SIM1: SIM1-related Prader-Willi-like syndrome (ORPHA:398079, occasional)
- HECW2 (HECT, C2 and WW domain containing E3 ubiquitin protein ligase 2): neurodevelopmental disorder with hypotonia, seizures, and absent language (OMIM:617268, 3/7)
- IFITM5: osteogenesis imperfecta type 5 (OMIM:610967, 7/7)
- MLXIPL: Williams-Beuren syndrome (OMIM:194050, frequent)
- KISS1: Normosmic congenital hypogonadotropic hypogonadism (ORPHA:432, frequent)
- ELN: Williams syndrome (ORPHA:904, occasional); Williams-Beuren syndrome (OMIM:194050, frequent); Autosomal dominant cutis laxa (ORPHA:90348, very rare)
- GLIS3: neonatal diabetes mellitus with congenital hypothyroidism (OMIM:610199, occasional)
- VIPAS39: Arthrogryposis-renal dysfunction-cholestasis syndrome (ORPHA:2697, occasional)
- PRKAR1A: pigmented nodular adrenocortical disease, primary, 1 (OMIM:610489)
- USP9X (ubiquitin specific peptidase 9 X-linked): X-linked female restricted facial dysmorphism-short stature-choanal atresia-intellectual disability (ORPHA:480880, occasional)
- DCTN4 (dynactin subunit 4): Cystic fibrosis (ORPHA:586, occasional)
- MAN2B1: Alpha-mannosidosis, infantile form (ORPHA:309282, occasional); Alpha-mannosidosis, adult form (ORPHA:309288, occasional)
- POLR3H: 46,XX gonadal dysgenesis (ORPHA:243, frequent)
- TMEM270: Williams syndrome (ORPHA:904, occasional)
- SATB2: SATB2-associated syndrome due to a pathogenic variant (ORPHA:576283, frequent); SATB2-associated syndrome due to a chromosomal rearrangement (ORPHA:251028, occasional)
- BAZ1B: Williams syndrome (ORPHA:904, occasional)
- CYP3A4: vitamin D-dependent rickets, type 3 (OMIM:619073)
- IGF1 (insulin like growth factor 1): growth delay due to insulin-like growth factor type 1 deficiency (OMIM:608747, 1/1)
- PSAP: Gaucher disease due to saposin C deficiency (OMIM:610539, 1/2); Atypical Gaucher disease due to saposin C deficiency (ORPHA:309252, occasional)
- MRAS (muscle RAS oncogene homolog): Noonan syndrome (ORPHA:648, occasional)
- LAMA5: bent bone dysplasia syndrome 2 (OMIM:620076, 3/3)
- RRAS: Noonan syndrome (ORPHA:648, occasional)
- PLOD3: bone fragility with contractures, arterial rupture, and deafness (OMIM:612394, 1/1)
- GNPAT: rhizomelic chondrodysplasia punctata type 2 (OMIM:222765)
- NAA20: intellectual developmental disorder, autosomal recessive 73 (OMIM:619717, 1/5)
- HS6ST1: hypogonadotropic hypogonadism 15 with or without anosmia (OMIM:614880, 2/7); Normosmic congenital hypogonadotropic hypogonadism (ORPHA:432, frequent)
- RSPRY1: progressive spondyloepimetaphyseal dysplasia-short stature-short fourth metatarsals-intellectual disability syndrome (OMIM:616723); Progressive spondyloepimetaphyseal dysplasia-short stature-short fourth metatarsals-intellectual disability syndrome (ORPHA:457395, very frequent)
- GTF2IRD2: Williams syndrome (ORPHA:904, occasional)
- TCF12: hypogonadotropic hypogonadism 26 with or without anosmia (OMIM:619718, 1/13)
- ADAMTSL2: geleophysic dysplasia 1 (OMIM:231050); Dermatosparaxis Ehlers-Danlos syndrome (ORPHA:1901, occasional)
- SOS1: Noonan syndrome (ORPHA:648, occasional)
- HBB: Beta-thalassemia intermedia (ORPHA:231222, occasional)
- FUT8: congenital disorder of glycosylation with defective fucosylation 1 (OMIM:618005, 1/3)
- POU1F1: Combined pituitary hormone deficiencies, genetic forms (ORPHA:95494, frequent)
- MMP14: Multicentric osteolysis-nodulosis-arthropathy spectrum (ORPHA:371428, very frequent)
- FLRT3: hypogonadotropic hypogonadism 21 with or without anosmia (OMIM:615271)
- IKBKG: Hypohidrotic ectodermal dysplasia with immunodeficiency (ORPHA:98813, occasional)
- RAF1: Noonan syndrome (ORPHA:648, occasional)
- EFL1 (elongation factor like GTPase 1): Shwachman-Diamond syndrome (ORPHA:811, occasional)
- GFI1: Autosomal dominant severe congenital neutropenia (ORPHA:486, occasional)
- SLC11A1 (solute carrier family 11 member 1): Cystic fibrosis (ORPHA:586, occasional)
- MIA3: odontochondrodysplasia 2 with hearing loss and diabetes (OMIM:619269, 2/4)
- CAVIN1: congenital generalized lipodystrophy type 4 (OMIM:613327)
- CLPB: Autosomal dominant severe congenital neutropenia (ORPHA:486, occasional)
- JPH1: congenital myopathy 25 (OMIM:620964, 1/1)
- MPLKIP: Trichothiodystrophy (ORPHA:33364, occasional)
- SRP19: Autosomal dominant severe congenital neutropenia (ORPHA:486, occasional)
- MEN1: Prolactinoma (ORPHA:2965, frequent); Familial isolated hyperparathyroidism (ORPHA:99879, very frequent)
- COG1: COG1-congenital disorder of glycosylation (OMIM:611209, 1/2); COG1-CDG (ORPHA:263508, frequent)
- VPS33B: Arthrogryposis-renal dysfunction-cholestasis syndrome (ORPHA:2697, occasional)
- NF1: 17q11 microdeletion syndrome (ORPHA:97685, occasional)
- POLE: intrauterine growth retardation, metaphyseal dysplasia, adrenal hypoplasia congenita, genital anomalies, and immunodeficiency (OMIM:618336, 4/15)
- PLEKHM1: osteopetrosis, autosomal dominant 3 (OMIM:618107, 1/1)
- PIGT: multiple congenital anomalies-hypotonia-seizures syndrome 3 (OMIM:615398); Intellectual disability-seizures-hypophosphatasia-ophthalmic-skeletal anomalies syndrome (ORPHA:369837, very frequent)
- SERPINH1: osteogenesis imperfecta type 10 (OMIM:613848, 1/1)
- PIGY: hyperphosphatasia with impaired intellectual development syndrome 6 (OMIM:616809, 2/2)
- TNNC2 (troponin C2, fast skeletal type): congenital myopathy 15 (OMIM:620161, 3/4)
- SBDS: Shwachman-Diamond syndrome (ORPHA:811, occasional)
- CRTAP: osteogenesis imperfecta type 7 (OMIM:610682)
- KCNJ1: Bartter disease type 2 (OMIM:241200)
- TREM2: polycystic lipomembranous osteodysplasia with sclerosing leukoencephalopathy 2 (OMIM:618193)
- EMX2: Normosmic congenital hypogonadotropic hypogonadism (ORPHA:432, frequent)
- METTL27: Williams syndrome (ORPHA:904, occasional)
- B3GALT6: Al-Gazali Syndrome (OMIM:609465, 1/1); B3GALT6-related spondylodysplastic Ehlers-Danlos syndrome (ORPHA:536467, very frequent); Ehlers-Danlos syndrome, spondylodysplastic type, 2 (OMIM:615349, 8/10)
- PRLR: Familial hyperprolactinemia (ORPHA:397685, occasional)
- GNAS: ACTH-independent macronodular adrenal hyperplasia 1 (OMIM:219080)
- GBA1: Gaucher disease type 3 (ORPHA:77261, frequent); Gaucher disease type 1 (ORPHA:77259, very frequent)
- EMILIN1: arterial tortuosity-bone fragility syndrome (OMIM:620908, 1/3)
- COL7A1: Autosomal recessive generalized dystrophic epidermolysis bullosa, severe form (ORPHA:79408, occasional)
- CTC1: cerebroretinal microangiopathy with calcifications and cysts 1 (OMIM:612199)
- DDOST: DDOST-congenital disorder of glycosylation (OMIM:614507, 1/1); DDOST-CDG (ORPHA:300536, very frequent)
- SLC12A1: Bartter disease type 1 (OMIM:601678)
- FKBP10: osteogenesis imperfecta type 11 (OMIM:610968, 19/19)
- ZNF699: DEGCAGS syndrome (OMIM:619488, 1/13)
- MIF: Systemic-onset juvenile idiopathic arthritis (ORPHA:85414, occasional); Cystic fibrosis (ORPHA:586, occasional)
- PIK3CD: Roifman-Chitayat Syndrome (OMIM:613328); Combined immunodeficiency with facio-oculo-skeletal anomalies (ORPHA:221139, frequent)
- SOX3: Non-acquired panhypopituitarism (ORPHA:90695, occasional)
- GPR35: Primary sclerosing cholangitis (ORPHA:171, occasional)
- ANO5: gnathodiaphyseal dysplasia (OMIM:166260); Gnathodiaphyseal dysplasia (ORPHA:53697, frequent)
- NAGA: alpha-N-acetylgalactosaminidase deficiency type 1 (OMIM:609241)
- MMP1: Autosomal recessive generalized dystrophic epidermolysis bullosa, severe form (ORPHA:79408, occasional)
- MTX2: mandibuloacral dysplasia progeroid syndrome (OMIM:619127, 3/7)
- ZSWIM7 (zinc finger SWIM-type containing 7): 46,XX gonadal dysgenesis (ORPHA:243, frequent)
- HLA-DRB1: Systemic-onset juvenile idiopathic arthritis (ORPHA:85414, occasional)
- POLR3A: Wiedemann-Rautenstrauch syndrome (ORPHA:3455, frequent)
- MTTP: Abetalipoproteinemia (ORPHA:14, occasional)
- CTCF: CTCF-related neurodevelopmental disorder (OMIM:615502, 2/46); CTCF-related neurodevelopmental disorder (ORPHA:363611, occasional)
- MAP2K2: cardiofaciocutaneous syndrome 1 (OMIM:115150)
- SLC39A8: SLC39A8-CDG (ORPHA:468699, occasional); SLC39A8-CDG (OMIM:616721, 2/3)
- NUP107: 46,XX gonadal dysgenesis (ORPHA:243, frequent)
- ALG3: ALG3-CDG (ORPHA:79321, frequent)
- STAT1: autoimmune enteropathy and endocrinopathy - susceptibility to chronic infections syndrome (OMIM:614162, 3/5); STAT1-related autoimmune enteropathy and endocrinopathy-susceptibility to chronic infections syndrome (ORPHA:391487, frequent)
- CYP27A1: Cerebrotendinous xanthomatosis (ORPHA:909, occasional)
- BRAF (B-Raf proto-oncogene, serine/threonine kinase): cardiofaciocutaneous syndrome 1 (OMIM:115150); Noonan syndrome (ORPHA:648, occasional)
- PAPPA2: Short stature, Dauber-Argente type (OMIM:619489, 2/2)
- SLC7A7: Lysinuric protein intolerance (ORPHA:470, frequent)
- HSD17B4 (hydroxysteroid 17-beta dehydrogenase 4): d-bifunctional protein deficiency (OMIM:261515)
- SPRY4: hypogonadotropic hypogonadism 17 with or without anosmia (OMIM:615266, 2/14); Normosmic congenital hypogonadotropic hypogonadism (ORPHA:432, frequent)
- MBTPS2: osteogenesis imperfecta, type 19 (OMIM:301014, 8/8)
- ZNF668: neurodevelopmental disorder with poor growth, large ears, and dysmorphic facies (OMIM:620194, 1/2)
- WDR11: Normosmic congenital hypogonadotropic hypogonadism (ORPHA:432, frequent)
- COL1A1: Classical Ehlers-Danlos syndrome (ORPHA:287, frequent); Ehlers-Danlos syndrome, arthrochalasia type (OMIM:130060); osteogenesis imperfecta type 1 (OMIM:166200); 1 more
- POC1A: short stature-onychodysplasia-facial dysmorphism-hypotrichosis syndrome (OMIM:614813, 1/5)
- NDN: Prader-Willi syndrome due to maternal uniparental disomy of chromosome 15 (ORPHA:98754, occasional); Prader-Willi syndrome due to paternal deletion of 15q11q13 type 2 (ORPHA:177904, occasional); Prader-Willi syndrome due to paternal deletion of 15q11q13 type 1 (ORPHA:177901, occasional)
- IL17RD (interleukin 17 receptor D): hypogonadotropic hypogonadism 18 with or without anosmia (OMIM:615267, occasional)
- HESX1: Combined pituitary hormone deficiencies, genetic forms (ORPHA:95494, frequent)
- CLIP2: Williams syndrome (ORPHA:904, occasional)
- CREB3L1: osteogenesis imperfecta type 16 (OMIM:616229)
- AEBP1: Classical-like Ehlers-Danlos syndrome type 2 (ORPHA:536532, very frequent); Ehlers-Danlos syndrome, classic-like, 2 (OMIM:618000, 5/5)
- HNRNPK: Neurodevelopmental disorder-craniofacial dysmorphism-cardiac defect-skeletal anomalies syndrome due to a point mutation (ORPHA:453504, occasional); Neurodevelopmental disorder-craniofacial dysmorphism-cardiac defect-skeletal anomalies syndrome due to 9q21.3 microdeletion (ORPHA:352665, occasional)
- TONSL: spondyloepimetaphyseal dysplasia, sponastrime type (OMIM:271510)
- PLOD1: Ehlers-Danlos syndrome, kyphoscoliotic type 1 (OMIM:225400, 1/1); Kyphoscoliotic Ehlers-Danlos syndrome due to lysyl hydroxylase 1 deficiency (ORPHA:1900, very frequent)
- FBN1: Shprintzen-Goldberg syndrome (ORPHA:2462, occasional)
- HFE: Cystic fibrosis (ORPHA:586, occasional)
- RNU5B-1: neurodevelopmental disorder with seizures and joint laxity (OMIM:621302, 1/6)
- SLC34A1 (solute carrier family 34 member 1): hypophosphatemic nephrolithiasis/osteoporosis 1 (OMIM:612286); Fanconi renotubular syndrome 2 (OMIM:613388, 2/2)
- EED: Cohen-Gibson syndrome (OMIM:617561)
- IFT54: Senior-Loken syndrome 9 (OMIM:616629, 1/8)
- SLC39A13: SLC39A13-related spondylodysplastic Ehlers-Danlos syndrome (ORPHA:157965, frequent); Ehlers-Danlos syndrome, spondylodysplastic type, 3 (OMIM:612350, 7/9)
- LMNA: mandibuloacral dysplasia with type A lipodystrophy (OMIM:248370, 1/1); dilated cardiomyopathy-hypergonadotropic hypogonadism syndrome (OMIM:212112); Restrictive dermopathy (ORPHA:1662, very frequent)
- COL1A2: Arthrochalasia Ehlers-Danlos syndrome (ORPHA:1899, occasional)
- TAC3: Normosmic congenital hypogonadotropic hypogonadism (ORPHA:432, frequent)
- LZTR1: Noonan syndrome (ORPHA:648, occasional)
- RNU4ATAC: Microcephalic osteodysplastic primordial dwarfism types I and III (ORPHA:2636, very frequent)
- IFT56: biliary, renal, neurologic, and skeletal syndrome (OMIM:619534, 1/6)
- PTPN11: Noonan syndrome (ORPHA:648, occasional)
- RNF125: Tenorio syndrome (OMIM:616260, 1/6)
- BMP2: short stature, facial dysmorphism, and skeletal anomalies with or without cardiac anomalies 1 (OMIM:617877, 1/6)
- GEMIN4: neurodevelopmental disorder with microcephaly, cataracts, and renal abnormalities (OMIM:617913, 2/6)
- TINF2 (TERF1 interacting nuclear factor 2): dyskeratosis congenita, autosomal dominant 3 (OMIM:613990, 1/2)
- AIP: Prolactinoma (ORPHA:2965, frequent)
- LHX4: Combined pituitary hormone deficiencies, genetic forms (ORPHA:95494, frequent)
- ADAMTS2: Dermatosparaxis Ehlers-Danlos syndrome (ORPHA:1901, occasional); Ehlers-Danlos syndrome, dermatosparaxis type (OMIM:225410)
- FGFR2: FGFR2-related bent bone dysplasia (ORPHA:313855, very frequent)
- CDC73: Familial isolated hyperparathyroidism (ORPHA:99879, very frequent)
- ASCC3: intellectual developmental disorder, autosomal recessive 81 (OMIM:620700, 1/11)
- KRAS: cardiofaciocutaneous syndrome 1 (OMIM:115150); linear nevus sebaceous syndrome (OMIM:163200); Noonan syndrome (ORPHA:648, occasional)
- BUD23: Williams syndrome (ORPHA:904, occasional)
- RECQL4: Rothmund-Thomson syndrome type 2 (ORPHA:221016, occasional)
- TGFB1: Cystic fibrosis (ORPHA:586, occasional)
- NHLH2: Normosmic congenital hypogonadotropic hypogonadism (ORPHA:432, frequent)
- TACR3: Normosmic congenital hypogonadotropic hypogonadism (ORPHA:432, frequent)
- KISS1R: hypogonadotropic hypogonadism 8 with or without anosmia (OMIM:614837); Normosmic congenital hypogonadotropic hypogonadism (ORPHA:432, frequent)
- SLC2A2: Fanconi-Bickel syndrome (ORPHA:2088, occasional)
- SMARCD2: specific granule deficiency 2 (OMIM:617475, 1/3)
- PROP1: Combined pituitary hormone deficiencies, genetic forms (ORPHA:95494, frequent); Non-acquired panhypopituitarism (ORPHA:90695, occasional)
- RRAS2: Noonan syndrome (ORPHA:648, occasional)
- ERI1: spondyloepimetaphyseal dysplasia, Guo-Campeau type (OMIM:620663, 1/1)
- KL: tumoral calcinosis, hyperphosphatemic, familial, 3 (OMIM:617994, 1/1)
- STX1A: Williams syndrome (ORPHA:904, occasional); Cystic fibrosis (ORPHA:586, occasional)
- MMP2: Multicentric osteolysis-nodulosis-arthropathy spectrum (ORPHA:371428, very frequent); multicentric osteolysis, nodulosis, and arthropathy (OMIM:259600)
- GATA1: Congenital erythropoietic porphyria (ORPHA:79277, occasional)
- P4HB: Cole-Carpenter syndrome 1 (OMIM:112240, 2/2)
- HPGD: hypertrophic osteoarthropathy, primary, autosomal recessive, 1 (OMIM:259100)
- ZFX: intellectual developmental disorder, X-linked, syndromic 37 (OMIM:301118, 1/11)
- GCLC: Cystic fibrosis (ORPHA:586, occasional)
- KNSTRN: Roifman-Chitayat Syndrome (OMIM:613328); Combined immunodeficiency with facio-oculo-skeletal anomalies (ORPHA:221139, frequent)
- MTAP: diaphyseal medullary stenosis-bone malignancy syndrome (OMIM:112250)
- FSHR (follicle stimulating hormone receptor): 46,XX gonadal dysgenesis (ORPHA:243, frequent)
- FOXA2: Combined pituitary hormone deficiencies, genetic forms (ORPHA:95494, frequent)
- NRAS: linear nevus sebaceous syndrome (OMIM:163200); Noonan syndrome (ORPHA:648, occasional)
- ALDH18A1: Autosomal dominant cutis laxa (ORPHA:90348, very rare); cutis laxa, autosomal dominant 3 (OMIM:616603, 3/7)
- B3GAT3: Larsen-like syndrome, B3GAT3 type (OMIM:245600, 11/12)
- COL5A1: Classical Ehlers-Danlos syndrome (ORPHA:287, frequent)
- NPR2: tall stature-scoliosis-macrodactyly of the great toes syndrome (OMIM:615923, 1/1)
- SLC26A9: Cystic fibrosis (ORPHA:586, occasional)
- PMM2: PMM2-congenital disorder of glycosylation (OMIM:212065); PMM2-CDG (ORPHA:79318, frequent)
- EIF4H: Williams syndrome (ORPHA:904, occasional)
- GNPTAB: mucolipidosis type II (OMIM:252500)
- TCF4: Primary sclerosing cholangitis (ORPHA:171, occasional)
- SLC6A14: Cystic fibrosis (ORPHA:586, occasional)
- ANAPC1: Rothmund-Thomson syndrome type 1 (ORPHA:221008, very rare)
- IER3IP1: microcephaly, epilepsy, and diabetes syndrome 1 (OMIM:614231, occasional)
- SMAD3: aneurysm-osteoarthritis syndrome (OMIM:613795, 5/9)
- LTBP4: cutis laxa with severe pulmonary, gastrointestinal and urinary anomalies (OMIM:613177, 1/4)
- PRKACA: pigmented nodular adrenocortical disease, primary, 4 (OMIM:615830)
- OCA2: Prader-Willi syndrome due to maternal uniparental disomy of chromosome 15 (ORPHA:98754, occasional); Prader-Willi syndrome due to paternal deletion of 15q11q13 type 2 (ORPHA:177904, occasional); Prader-Willi syndrome due to paternal deletion of 15q11q13 type 1 (ORPHA:177901, occasional)
- RIT1: Noonan syndrome (ORPHA:648, occasional)
- MSH4: 46,XX gonadal dysgenesis (ORPHA:243, frequent)
- PTH1R: Metaphyseal chondrodysplasia, Jansen type (ORPHA:33067, frequent); metaphyseal chondrodysplasia, Jansen type (OMIM:156400)
- IL6: Systemic-onset juvenile idiopathic arthritis (ORPHA:85414, occasional)
- STN1: cerebroretinal microangiopathy with calcifications and cysts 2 (OMIM:617341, 2/2)
- IRX5 (iroquois homeobox 5): craniofacial dysplasia - osteopenia syndrome (OMIM:611174, 5/6)
- CHST3: Larsen-like syndrome, B3GAT3 type (OMIM:245600, 11/12)
- TERT: pulmonary fibrosis and/or bone marrow failure, Telomere-related, 1 (OMIM:614742, 35/134)
- STX3: diarrhea 12, with microvillus atrophy (OMIM:619445, 1/1); retinal dystrophy and microvillus inclusion disease (OMIM:619446, 1/10)
- EDNRA: Cystic fibrosis (ORPHA:586, occasional)
- COX4I2 (cytochrome c oxidase subunit 4I2): Exocrine Pancreatic Insufficiency, Dyserythropoietic Anemia, and Calvarial Hyperostosis (OMIM:612714, 3/5)
- DNA2: Rothmund-Thomson syndrome type 4 (OMIM:620819, 2/3)
- HMOX1 (heme oxygenase 1): Cystic fibrosis (ORPHA:586, occasional)
- PLOD2 (procollagen-lysine,2-oxoglutarate 5-dioxygenase 2): Bruck syndrome 2 (OMIM:609220)
- LIMK1: Williams syndrome (ORPHA:904, occasional)
- UNC80: hypotonia, infantile, with psychomotor retardation and characteristic facies 2 (OMIM:616801)
- XYLT2 (xylosyltransferase 2): spondylo-ocular syndrome (OMIM:605822)
- VPS37D: Williams syndrome (ORPHA:904, occasional)
- GTF2E2: Trichothiodystrophy (ORPHA:33364, occasional)
- MDM4: bone marrow failure syndrome 6 (OMIM:618849, 1/4)
- FKBP14 (FKBP prolyl isomerase 14): Ehlers-Danlos syndrome, kyphoscoliotic type, 2 (OMIM:614557); Kyphoscoliotic Ehlers-Danlos syndrome due to FKBP22 deficiency (ORPHA:300179, frequent)
- CLCA4: Cystic fibrosis (ORPHA:586, occasional)
- SH3PXD2B (SH3 and PX domains 2B): Frank-Ter Haar syndrome (OMIM:249420)
- SEMA4D: Primary sclerosing cholangitis (ORPHA:171, occasional)
- FGFR1: osteoglophonic dysplasia (OMIM:166250, 2/5); Normosmic congenital hypogonadotropic hypogonadism (ORPHA:432, frequent); hypogonadotropic hypogonadism 2 with or without anosmia (OMIM:147950, occasional)
- NR5A1: 46,XX gonadal dysgenesis (ORPHA:243, frequent)
- NFKBIA: Hypohidrotic ectodermal dysplasia with immunodeficiency (ORPHA:98813, occasional)
- CBFB: cleidocranial dysplasia 2 (OMIM:620099, 1/8)
- FBN2: congenital contractural arachnodactyly (OMIM:121050)
- NSMF: Normosmic congenital hypogonadotropic hypogonadism (ORPHA:432, frequent)
- TRPS1: trichorhinophalangeal syndrome type I (OMIM:190350); trichorhinophalangeal syndrome, type III (OMIM:190351)
- SNRPN: Prader-Willi syndrome due to maternal uniparental disomy of chromosome 15 (ORPHA:98754, occasional); Prader-Willi syndrome due to paternal deletion of 15q11q13 type 2 (ORPHA:177904, occasional); Prader-Willi syndrome due to paternal deletion of 15q11q13 type 1 (ORPHA:177901, occasional)
- UNC13A: neurodevelopmental disorder with hypotonia, epilepsy, and absent speech (OMIM:621455, 1/1)
- NOTCH2: acroosteolysis dominant type (OMIM:102500); Hajdu-Cheney syndrome (ORPHA:955, very frequent)
- FGF17: hypogonadotropic hypogonadism 20 with or without anosmia (OMIM:615270, 2/3); Normosmic congenital hypogonadotropic hypogonadism (ORPHA:432, frequent)
- TGFB2: Camurati-Engelmann disease 2 (OMIM:606631)
- ERCC2: Trichothiodystrophy (ORPHA:33364, occasional)
- FGF8: Normosmic congenital hypogonadotropic hypogonadism (ORPHA:432, frequent)
- SMARCAL1: Schimke immuno-osseous dysplasia (OMIM:242900)
- MAP2K1: cardiofaciocutaneous syndrome 1 (OMIM:115150)
- ATP6V0A2 (ATPase H+ transporting V0 subunit a2): Wrinkly skin syndrome (ORPHA:2834, very frequent); wrinkly skin syndrome (OMIM:278250)
- IFT140: short-rib thoracic dysplasia 9 with or without polydactyly (OMIM:266920, 1/1)
- B4GALT7: Ehlers-Danlos syndrome, spondylodysplastic type, 1 (OMIM:130070, 6/32); B4GALT7-related spondylodysplastic Ehlers-Danlos syndrome (ORPHA:75496, frequent)
- LIFR: Stüve-Wiedemann syndrome (ORPHA:3206, frequent)
- GTF2IRD1: Williams syndrome (ORPHA:904, occasional)
- DCHS1: van Maldergem syndrome 1 (OMIM:601390, 3/4); Cerebrofacioarticular syndrome (ORPHA:314679, frequent)
- ESR1 (estrogen receptor 1): estrogen resistance syndrome (OMIM:615363, 1/1); Estrogen resistance syndrome (ORPHA:785, very frequent)
- SPRED2: Noonan syndrome (ORPHA:648, occasional)
- MAGEL2: Prader-Willi syndrome due to maternal uniparental disomy of chromosome 15 (ORPHA:98754, occasional); Prader-Willi syndrome (OMIM:176270, occasional); Prader-Willi syndrome due to paternal deletion of 15q11q13 type 2 (ORPHA:177904, occasional); 2 more
- TRPV6: hyperparathyroidism, transient neonatal (OMIM:618188, 2/6)
- STAT3: hyper-IgE recurrent infection syndrome 1, autosomal dominant (OMIM:147060); Autosomal dominant hyper-IgE syndrome due to STAT3 deficiency (ORPHA:2314, frequent)
- FBLN5 (fibulin 5): Autosomal dominant cutis laxa (ORPHA:90348, very rare)
- CFTR: Cystic fibrosis (ORPHA:586, occasional)
- HRAS: linear nevus sebaceous syndrome (OMIM:163200)
- SNORD115-1: Prader-Willi syndrome (OMIM:176270, occasional)
- SLC37A4: Glycogen storage disease due to glucose-6-phosphatase deficiency type Ib (ORPHA:79259, occasional)
- TCIRG1: Autosomal dominant severe congenital neutropenia (ORPHA:486, occasional)
- CDKN1C: IMAGe syndrome (OMIM:614732, 3/3)
- FBXO11: intellectual developmental disorder with dysmorphic facies and behavioral abnormalities (OMIM:618089, 1/20)
- TMEM67: RHYNS Syndrome (OMIM:602152, 1/1); RHYNS syndrome (ORPHA:140976, frequent)
- PIGU: glycosylphosphatidylinositol biosynthesis defect 21 (OMIM:618590, 1/1)
- SCARB2: Gaucher disease type 1 (ORPHA:77259, very frequent)
- FKBP6: Williams syndrome (ORPHA:904, occasional)
- ELANE: Autosomal dominant severe congenital neutropenia (ORPHA:486, occasional)
- CBL: Noonan syndrome (ORPHA:648, occasional)
- PHLDB1 (pleckstrin homology like domain family B member 1): osteogenesis imperfecta, type 23 (OMIM:620639, 5/5)
- CHD7: Normosmic congenital hypogonadotropic hypogonadism (ORPHA:432, frequent)
- GLI2 (GLI family zinc finger 2): Combined pituitary hormone deficiencies, genetic forms (ORPHA:95494, frequent)
- NCF1: Williams syndrome (ORPHA:904, occasional)
- PYCR1: PYCR1-related de Barsy syndrome (OMIM:614438, 10/11); autosomal recessive cutis laxa type 2B (OMIM:612940)
- HERC2: Prader-Willi syndrome (OMIM:176270, occasional)
- CEACAM6: Cystic fibrosis (ORPHA:586, occasional)
- PROKR2: Normosmic congenital hypogonadotropic hypogonadism (ORPHA:432, frequent)
- IARS2: cataract-growth hormone deficiency-sensory neuropathy-sensorineural hearing loss-skeletal dysplasia syndrome (OMIM:616007)
- DPM2: Congenital muscular dystrophy with intellectual disability and severe epilepsy (ORPHA:329178, frequent)
- SKI: Shprintzen-Goldberg syndrome (ORPHA:2462, occasional); Shprintzen-Goldberg syndrome (OMIM:182212)
- PDE11A: pigmented nodular adrenocortical disease, primary, 2 (OMIM:610475)
- DBR1: Trichothiodystrophy (ORPHA:33364, occasional)
- P3H1: osteogenesis imperfecta type 8 (OMIM:610915, 5/5)
- OTX2: Combined pituitary hormone deficiencies, genetic forms (ORPHA:95494, frequent)
- SERPINA1: Cystic fibrosis (ORPHA:586, occasional)
- ATP7A: Occipital horn syndrome (ORPHA:198, frequent)
- TMEM38B: osteogenesis imperfecta type 14 (OMIM:615066, 8/8)
- PWRN1: Prader-Willi syndrome (OMIM:176270, occasional)
- TAF1: intellectual developmental disorder, X-linked, syndromic 33 (OMIM:300966, 2/4)

Genes in whose patients this phenotype was looked for and not seen (1):
- ERI1 : Hoxha-Aliu syndrome (OMIM:620662, 0/3)
